Organism: Homo sapiens
Source: miEAA, miRTarBase mature

microRNAs (15):
hsa-miR-4531 hsa-miR-4434 hsa-miR-6509-5p hsa-miR-6084 hsa-miR-92b-3p hsa-miR-5703 hsa-miR-92a-3p hsa-miR-106b-5p hsa-miR-6849-3p hsa-miR-361-3p hsa-miR-3943 hsa-miR-1225-3p hsa-miR-4516 hsa-miR-32-5p hsa-miR-4694-3p

microRNA set: MTMR1
